Organism: Homo sapiens
Source: Probes & Drugs

Targets (13):
- AIFM1 (apoptosis inducing factor mitochondria associated 1): inhibitor; biochemical pActivity 5.88
- CLK1 (CDC like kinase 1): inhibitor; biochemical pActivity 6.19
- CLK4 (CDC like kinase 4): inhibitor; biochemical pActivity 6.13
- CSNK1G1 (casein kinase 1 gamma 1): inhibitor; biochemical pActivity 5.62
- DAPK3 (death associated protein kinase 3): inhibitor; biochemical pActivity 6.02
- DCTPP1 (dCTP pyrophosphatase 1): inhibitor; biochemical pActivity 5.68
- FN3K (fructosamine 3 kinase): inhibitor; biochemical pActivity 5.82
- FN3KRP (fructosamine 3 kinase related protein): inhibitor; biochemical pActivity 5.82
- MAPK3 (mitogen-activated protein kinase 3): inhibitor; biochemical pActivity 6.07
- NEK2 (NIMA related kinase 2): inhibitor; biochemical pActivity 5.88
- PBK (PDZ binding kinase): inhibitor; biochemical pActivity 5.91
- RABL3 (RAB, member of RAS oncogene family like 3): inhibitor; biochemical pActivity 5.89
- TESK1 (testis associated actin remodelling kinase 1): inhibitor; biochemical pActivity 5.84

Compound: RO4508340-000
